Organism: Saccharomyces cerevisiae S288C
Source: Gene Ontology annotations
Aspect: biological process
Evidence codes: IBA biological aspect of ancestor

Genes annotated directly (1):
- AAT1 (aspartate transaminase AAT1): involved in, IBA

GO term: L-aspartate catabolic process
The chemical reactions and pathways resulting in the breakdown of L-aspartate.
Identifier: GO:0006533
Synonyms: aspartate breakdown; aspartate catabolism; aspartate degradation
Parent terms: is a aspartate metabolic process; is a amino acid catabolic process; is a dicarboxylic acid catabolic process; is a proteinogenic amino acid catabolic process
